Gene set: LINC01753
Species: Homo sapiens
Database: Enrichr library lncHUB lncRNA Co-Expression
Set type: genes whose expression correlates most with the named gene across public RNA-seq samples
Resource: https://amp.pharm.mssm.edu/lnchub/

Genes (100):
LRTM2, OR8B8, BRD1, SCX, HOMER1, ELOA3BP, ELOA3DP, ADGRL2, FAT3, FRMD3, SEPTIN1, TSHR, HHEX, SERGEF, OR8D2, DUOX1, PTCRA, RHBDL1, H2AC14, H4C5, RUFY4, H2BC14, TAS2R30, LAT, CTSV,
EPHA4, LMO3, NEURL2, PDE8B, CYP26B1, MTX3, ELOA2, MTRNR2L8, ZBED2, PITHD1, IGSF10, CD1C, IL17RD, TAS2R31, ODAD2, H2BC18, OR10D3, CD3D, USP22, IYD, FAM9C, CCL25, MMP16, MARCOL, KCNAB1,
LIPG, ZFHX4, BEND5, H2BC7, FBF1, GUCY2F, CACNA1I, CCDC171, C4orf50, ELOA3P, ADAMTS9, OR8B4, PVRIG, ST6GAL2, ENTREP1, KIAA1614, FAM240C, WDR73, H2BC13, FAT4, ATP6AP1L, PIGL, PLPP3, TSHZ2, TEX47,
TENM1, ST7, KRT32, GOLGA8A, TG, ZNF804B, SLCO5A1, OR10R2, GOLGA8B, PASK, ADGRD2, SLC25A29, ZNF462, ASB18, NKX2-1, CCDC144NL, RBMS3, CCN4, SLC4A5, TUBGCP6, PSMB11, ZNF286A, TBC1D10C, DCHS2, VSTM4
